CD177 (Homo sapiens): relations recorded in curated interaction databases

CD177 interacts with ACADVL (IntAct) [PMID 21193407]; ALPL (IntAct) [PMID 21193407]; ANPEP (IntAct) [PMID 21193407]; APMAP (IntAct) [PMID 21193407]; ATP1A1 (IntAct) [PMID 21193407]; ATP5F1B (IntAct) [PMID 21193407]; ATP6V0D1 (IntAct) [PMID 21193407]; BPI (IntAct) [PMID 21193407]; CA4 (IntAct) [PMID 21193407]; CD14 (IntAct) [PMID 21193407]; CLTC (IntAct) [PMID 21193407]; CLTCL1 (IntAct) [PMID 21193407]; COX7A2 (IntAct) [PMID 21193407]; CTSG (IntAct) [PMID 21193407]; CYBB (IntAct) [PMID 21193407]; CYP4F2 (IntAct) [PMID 21193407]; CYP4F3 (IntAct) [PMID 21193407]; DHRS7 (IntAct) [PMID 21193407]; DSP (IntAct) [PMID 21193407]; DYSF (IntAct) [PMID 21193407]; EHD1 (IntAct) [PMID 21193407]; ERLIN1 (IntAct) [PMID 21193407]; ERLIN2 (IntAct) [PMID 21193407]; ESYT1 (IntAct) [PMID 21193407]; EWSR1 (IntAct/BioGRID/HPRD) [PMID 16189514].
CD177 interacts with FLOT1 (IntAct) [PMID 21193407]; FLOT2 (IntAct) [PMID 21193407]; GNA12 (IntAct) [PMID 21193407]; GNA13 (IntAct) [PMID 21193407]; GNAI2 (IntAct) [PMID 21193407]; GNAI3 (IntAct) [PMID 21193407]; GNAL (IntAct) [PMID 21193407]; GNAS (IntAct) [PMID 21193407]; GNAT1 (IntAct) [PMID 21193407]; GNB1 (IntAct) [PMID 21193407]; GNB2 (IntAct) [PMID 21193407]; GNB4 (IntAct) [PMID 21193407]; HCK (IntAct) [PMID 21193407]; HSD17B12 (IntAct) [PMID 21193407]; IGF2R (IntAct) [PMID 21193407]; IQGAP1 (IntAct) [PMID 21193407]; ITGA2B (IntAct) [PMID 21193407]; ITGAL (IntAct) [PMID 21193407]; ITGAM (IntAct) [PMID 21193407]; ITGB2 (IntAct) [PMID 21193407]; KCNIP3 (IntAct/BioGRID/HPRD) [PMID 16189514, 25416956, 32296183]; LTF (IntAct) [PMID 21193407]; LYN (IntAct) [PMID 21193407]; MICU2 (IntAct) [PMID 21193407]; MME (IntAct) [PMID 21193407].
CD177 interacts with MMP25 (IntAct) [PMID 21193407]; MPO (IntAct) [PMID 21193407]; MSN (IntAct) [PMID 21193407]; MYH10 (IntAct) [PMID 21193407]; MYL6 (IntAct) [PMID 21193407]; MYO1G (IntAct) [PMID 21193407]; NDUFS1 (IntAct) [PMID 21193407]; PDIA3 (IntAct) [PMID 21193407]; PHB1 (IntAct) [PMID 21193407]; PHB2 (IntAct) [PMID 21193407]; PTPRC (IntAct) [PMID 21193407]; RAB10 (IntAct) [PMID 21193407]; RAB11B (IntAct) [PMID 21193407]; RAB12 (IntAct) [PMID 21193407]; RAB14 (IntAct) [PMID 21193407]; RAB15 (IntAct) [PMID 21193407]; RAB1A (IntAct) [PMID 21193407]; RAB1B (IntAct) [PMID 21193407]; RAB2A (IntAct) [PMID 21193407]; RAB30 (IntAct) [PMID 21193407]; RAB33B (IntAct) [PMID 21193407]; RAB35 (IntAct) [PMID 21193407]; RAB39A (IntAct) [PMID 21193407]; RAB3A (IntAct) [PMID 21193407]; RAB3C (IntAct) [PMID 21193407].
CD177 interacts with RAB3D (IntAct) [PMID 21193407]; RAB4A (IntAct) [PMID 21193407]; RAB5C (IntAct) [PMID 21193407]; RAB6A (IntAct) [PMID 21193407]; RAB7A (IntAct) [PMID 21193407]; RAB8A (IntAct) [PMID 21193407]; RAB8B (IntAct) [PMID 21193407]; RAP1A (IntAct) [PMID 21193407]; RAP1B (IntAct) [PMID 21193407]; RGS19 (IntAct) [PMID 21193407]; RHOG (IntAct) [PMID 21193407]; S100A8 (IntAct) [PMID 21193407]; S100A9 (IntAct) [PMID 21193407]; SHBG (BIND/BioGRID/HPRD) [PMID 15862967]; SLC25A5 (IntAct) [PMID 21193407]; SLC25A6 (IntAct) [PMID 21193407]; SORL1 (IntAct) [PMID 21193407]; STX11 (IntAct) [PMID 21193407]; TEX101 (IntAct/BioGRID) [PMID 30097533]; TLN1 (IntAct) [PMID 21193407]; TUBB2A (IntAct) [PMID 21193407]; TUBB4B (IntAct) [PMID 21193407]; UQCRC2 (IntAct) [PMID 21193407]; VDAC1 (IntAct) [PMID 21193407]; VDAC2 (IntAct) [PMID 21193407].
CD177 interacts with VDAC3 (IntAct) [PMID 21193407]; VIM (IntAct) [PMID 21193407].